Organism: Homo sapiens
Source: ChEA3 tissue library, pancreas
Content: genes co-expressed with the factor in samples of this tissue

Co-expressed genes (300):
IPO7, NEDD1, ABCE1, FXR1, SMIM13, NAA50, UBA2, ADO, XRCC5, IARS2, CAPRIN1, LARP4, SEPTIN10, BIRC2, FBXO45, AGPS, KPNA1, IDE, CDV3, TSLIG3B, HSPA4, EIF4G2, IPO11, TSR1, MCMBP,
GSPT1, GTF2A1, SYNCRIP, THAP12, RRN3, G3BP1, RYK, CSNK2A1, HPS3, CUL3, MAP3K7, CCT6A, DDX50, NOLC1, TOPBP1, MTFR1, CBX3, ACTR2, CUL1, ERLIN1, URI1, NUP153, HLTF, CSNK1A1, DLAT,
NCBP2, ZNF449, XPO1, SET, UBE2E1, PDS5A, DCLRE1A, WDCP, ARHGAP19, DCAF17, DENR, PTPN11, HNRNPC, LRPPRC, MIOS, YWHAG, POT1, TARS1, EEF1A1, CCT2, TCEA1, ANKRD40, MTREX, GTF2E1, PAK2,
HS2ST1, ACTR3, SERBP1, CBX1, SHLD2, AAGAB, NFYA, XPOT, EPRS1, ARMC1, ME1, TCP1, ZFP69B, FIGNL1, DDAH1, RDX, JADE3, RPS24, RPL4, EIF3E, SIRT1, ZNF569, FAM20B, DHX15, HEATR1,
PCYT1A, EIF3EP1, SRSF1, CEP85, HMGN4, IMMT, UTP18, IQGAP1, TNPO3, C5orf22, GPBP1L1, LYPLA1, DDX21, TNPO1, MFN1, PTGES3, CAP1, CUL4B, GTF3C3, PIK3R4, RNGTT, RAB10, AP3M1, IPO8, STARD7,
SLC30A6, HNRNPF, NUS1, RECQL, HSPA8, MTM1, ZNF878, TMEM123, NONO, UBP1, ALKBH8, LSM14A, ZFP91, CNOT6, NUP98, RPAP3, KPNA4, CTR9, NUP58, METAP1, INPP5A, INTS7, OXSR1, ELOVL5, ETF1,
MSL2, PHKA1, CCT4, HNRNPA2B1, RPE, XRN2, RBAK, CKAP5, ZNF45, NRDC, RRAS2, HSPD1, KRR1, MTMR2, DHX32, RPA1, RPL39, GARS1, NUP133, HNRNPU, AL022067.1, AIDA, HTATSF1, TFRC, RAP2A,
METTL4, ZNF184, YWHAQ, FAR1, C6orf62, STT3B, CHUK, AMMECR1L, CEP20, VDAC1, FAM91A1, NUP160, VTA1, API5, UHMK1, ZMYM1, DDX3X, ADAM17, TOMM70, ATP13A3, ZNF354A, SP3, ATL2, TTC27, NUP205,
TWF1, BTBD1, NCEH1, TRUB1, OTUD6B, NPM1, RBBP4, ABRAXAS2, RNF182, AC069282.6, INTS2, KLHL5, NIPA2, ZNF845, UBFD1, GABPA, MSH2, PHF10, NXT2, RBBP9, NIPA1, ERI2, RHOT1, NUCLEOLIN, OSTCP1,
NRAS, LANCL1, QKI, TFAM, RPS6KC1, ZMPSTE24, PARP1, PRMT3, TBCE, MSH6, ZW10, HSPA9, UBTD2, RAD21, BBS10, PUM2, DENND5A, ASB7, PARG, CCT8, ZNHIT6, YWHAE, HNRNPA3, ADSS2, PDCD2,
SPAST, PIK3CA, OSBPL11, VPS26A, DESI2, MREG, ZNF143, MYBL1, AMD1, TMPO, TAF13, SMNDC1, TSLIG3A, TRIM37, POLR2D, GTF2H1, NDC1, RAD17, TRIP12, MTRR, TMX2P1, EID2, E2F3, PRPS1, NKRF,
CSE1L, EIF3J, PSMD1, RP2, KPNB1, UBE2Z, PTP4A2, OPA1, USP1, SUPT16H, SLC26A2, ADIPOR2, TAF1B, KLHL12, RPS12, NUDCD1, TSN, PI4K2B, WSB2, NEMP1, USP28, DNAJC13, PREP, GEMIN5, CCT5

Transcription factor: ZNF146 (zinc finger protein 146)
